# Decreased Amacrine Cell Number MP:0008106

Organism: Mus musculus
Source: Enrichr library MGI Mammalian Phenotype Level 4 2024
Set type: genes associated with a phenotype
Resource: http://www.informatics.jax.org/

Genes (9):
- Agtpbp1 (ATP/GTP binding protein 1)
- Barhl2 (BarH like homeobox 2)
- Bhlhe22 (basic helix-loop-helix family, member e22)
- Epor (erythropoietin receptor)
- Foxn4 (forkhead box N4)
- Lamb2 (laminin, beta 2)
- Ntrk2 (neurotrophic tyrosine kinase, receptor, type 2)
- Prdm13 (PR domain containing 13)
- Slc25a46 (solute carrier family 25, member 46)
